Organism: Mus musculus
Source: Gene Ontology annotations
Aspect: molecular function
Evidence codes: IBA biological aspect of ancestor; IDA direct assay; IEA electronic annotation; IGI genetic interaction; IMP mutant phenotype; ISO sequence orthology; ISS sequence or structural similarity; NAS non-traceable author statement; TAS traceable author statement

Genes annotated directly (16):
- Chrna7 (cholinergic receptor, nicotinic, alpha polypeptide 7): contributes to, ISO | enables, IMP (occurs in cerebral cortex) PMID:11834293; IMP (occurs in caudate-putamen) PMID:11834293; IMP (occurs in hippocampus) PMID:11834293; IMP (occurs in superior colliculus) PMID:11834293; 11 more
- Chrna5 (cholinergic receptor, nicotinic, alpha polypeptide 5): contributes to, IBA; IEA; ISO | enables, IEA; ISO
- Chrne (cholinergic receptor, nicotinic, epsilon polypeptide): contributes to, IGI with Chrna1 PMID:2383398; IGI with Chrnb1 PMID:2383398; IGI with Chrnd PMID:2383398; IBA | enables, IEA; ISO
- Chrna10 (cholinergic receptor, nicotinic, alpha polypeptide 10): contributes to, ISO | enables, IMP PMID:18077337; IEA
- Chrng (cholinergic receptor, nicotinic, gamma polypeptide): enables, IGI with Chrna1 PMID:2383398; IGI with Chrnb1 PMID:2383398; IGI with Chrnd PMID:2383398; IGI with Chrnb1 PMID:8798466; 3 more
- Chrna4 (cholinergic receptor, nicotinic, alpha polypeptide 4): contributes to, ISO | enables, TAS PMID:10964949; IMP (occurs in GABAergic neuron; occurs in midbrain) PMID:11222635; IMP (occurs in dopaminergic neuron; occurs in midbrain) PMID:11222635; IMP (occurs in brain) PMID:12130686; 7 more
- Chrna9 (cholinergic receptor, nicotinic, alpha polypeptide 9): contributes to, ISO | enables, IMP PMID:18077337; IEA; ISO
- Chrna3 (cholinergic receptor, nicotinic, alpha polypeptide 3): contributes to, ISO | enables, IMP (occurs in CNS neuron (sensu Vertebrata); occurs in inferior colliculus) PMID:11923417; IMP (occurs in CNS neuron (sensu Vertebrata); occurs in accessory olfactory bulb glomerular layer) PMID:11923417; IMP (occurs in CNS neuron (sensu Vertebrata); occurs in accessory olfactory bulb mitral cell layer) PMID:11923417; IMP (occurs in CNS neuron (sensu Vertebrata); occurs in anterior thalamic group) PMID:11923417; 9 more
- Chrna6 (cholinergic receptor, nicotinic, alpha polypeptide 6): contributes to, IEA; ISO | enables, IMP (occurs in retina) PMID:11850448; IMP (occurs in cerebral cortex) PMID:11850448; IMP (occurs in caudate-putamen) PMID:11850448; IMP (occurs in superior colliculus) PMID:11850448; 5 more
- Chrnb1 (cholinergic receptor nicotinic beta 1 subunit): contributes to, IGI with Chrna1 PMID:2383398; IGI with Chrnd PMID:2383398; IGI with Chrne PMID:2383398; IGI with Chrng PMID:2383398; 2 more | enables, IGI with Chrnd PMID:8798466; IGI with Chrng PMID:8798466; IEA; ISO
- Chrnb2 (cholinergic receptor nicotinic beta 2 subunit): contributes to, ISO | enables, IMP (occurs in GABAergic neuron; occurs in midbrain) PMID:11222635; IMP (occurs in dopaminergic neuron; occurs in midbrain) PMID:11222635; IGI with Chrna4 PMID:15569257; IGI with Chrna4 PMID:15741168; 7 more
- Chrnb3 (cholinergic receptor, nicotinic, beta polypeptide 3): contributes to, IBA; IEA; ISO | enables, IEA
- Chrnb4 (cholinergic receptor, nicotinic, beta polypeptide 4): contributes to, IBA; ISO | enables, IEA; ISO
- Chrna2 (cholinergic receptor nicotinic alpha 2 subunit): contributes to, IBA; ISO | enables, IEA; ISO
- Chrnd (cholinergic receptor, nicotinic, delta polypeptide): contributes to, IGI with Chrna1 PMID:2383398; IGI with Chrnb1 PMID:2383398; IGI with Chrne PMID:2383398; IGI with Chrng PMID:2383398; 2 more | enables, IGI with Chrnb1 PMID:8798466; IGI with Chrng PMID:8798466; IEA; ISO
- Chrna1 (cholinergic receptor nicotinic alpha 1 subunit): contributes to, IGI with Chrnb1 PMID:2383398; IGI with Chrnd PMID:2383398; IGI with Chrne PMID:2383398; IGI with Chrng PMID:2383398; 2 more | enables, IEA; ISO

Complexes and other annotated entities (10):
- Neuronal nicotinic acetylcholine receptor complex, 3xalpha4-2xbeta2: enables, IDA PMID:24144909
- Neuronal nicotinic acetylcholine receptor complex, 2xalpha4-3xbeta2: enables, IDA PMID:24144909
- Neuronal nicotinic acetylcholine receptor complex, alpha9-alpha10: enables, IMP PMID:18077337
- Neuronal nicotinic acetylcholine receptor complex, alpha3-alpha6-beta4: enables, ISS
- Neuronal nicotinic acetylcholine receptor complex, alpha7: enables, IDA PMID:22039094
- Neuronal nicotinic acetylcholine receptor complex, alpha7-beta2: enables, IDA PMID:22039094
- Neuronal nicotinic acetylcholine receptor complex, alpha3-alpha6-beta2-beta3: enables, ISS
- Neuronal nicotinic acetylcholine receptor complex, alpha4-alpha5-beta2: enables, IDA PMID:24144909
- Muscle-type nicotinic acetylcholine receptor complex, alpha1-beta1-delta-epsilon: enables, IDA PMID:15864502
- Muscle-type nicotinic acetylcholine receptor complex, alpha1-beta1-delta-gamma: enables, NAS PMID:21480901

GO term: acetylcholine-gated monoatomic cation-selective channel activity
Selectively enables the transmembrane transfer of a cation by a channel that opens upon binding acetylcholine.
Identifier: GO:0022848
Synonyms: acetylcholine-activated cation-selective channel activity; acetylcholine-gated cation channel activity; ionotropic acetylcholine receptor activity; nAChR; nicotinergic acetylcholine receptor activity; nicotinic acetylcholine-activated cation-selective channel activity
Parent terms: is a excitatory extracellular ligand-gated monoatomic ion channel activity; is a postsynaptic neurotransmitter receptor activity; is a ligand-gated monoatomic cation channel activity; is a transmitter-gated monoatomic ion channel activity involved in regulation of postsynaptic membrane potential
